Organism: Homo sapiens
Source: Enrichr library Azimuth Cell Types 2021
Set type: marker genes of a cell type
Resource: https://azimuth.hubmapconsortium.org/

Genes (13):
ABCG2, IFI27, CLEC3B, LEF1, ID3, HLA.E, CLDN5, XAF1, EBF1, HLA-E, EMCN, FLI1, ADGRL4

Gene set: Endothelial Cell CL0000115
